Organism: Homo sapiens
Source: Harmonizome dataset GeneRIF Biological Term Annotations
Set type: biological term
Association: gene-biological term associations from literature-supported statements describing functions of genes
Measurement: association by literature curation

Genes (7):
- STS (steroid sulfatase)
- PGR (progesterone receptor)
- HSD17B1 (hydroxysteroid 17-beta dehydrogenase 1)
- CD44 (CD44 molecule (IN blood group))
- CREB1 (cAMP responsive element binding protein 1)
- ESR1 (estrogen receptor 1)
- TCL1A (TCL1 family AKT coactivator A)

Set: exemestane
A 17-oxo steroid that is androsta-1,4-diene-3,17-dione in which the hydrogens at position 6 are replaced by a double bond to a methylene group. A selective inhibitor of the aromatase (oestrogen synthase) system, it is used in the treatment of advanced breast cancer. (Chemical Entities of Biological Interest Ontology, CHEBI_4953)
